Organism: Dictyostelium discoideum
Source: Gene Ontology annotations
Aspect: biological process
Evidence codes: IMP mutant phenotype

Genes annotated directly (1):
- iplA (Ca2+ channel): acts upstream of or within, IMP PMID:18202452

GO term: chemotaxis to arachidonate
The directed movement of a motile cell or organism in response to the presence of arachidonic acid.
Identifier: GO:0034670
Synonyms: chemotaxis to arachidonic acid
Parent terms: is a chemotaxis
